# negative regulation of double-strand break repair via homologous recombination

Organism: Arabidopsis thaliana
Source: Gene Ontology annotations
Aspect: biological process
Evidence codes: IMP mutant phenotype

Any process that stops, prevents, or reduces the frequency, rate or extent of double-strand break repair via homologous recombination.

Genes annotated directly (1):
- AT1G08390 (recQ-mediated instability-like protein): acts upstream of or within, IMP PMID:27760121

Identifier: GO:2000042
Synonyms: negative regulation of HDR; negative regulation of homologous recombinational repair; negative regulation of homology-directed repair; negative regulation of HRR; negative regulation of Rad51-dependent recombinational repair; negative regulation of Rhp51-dependent recombinational repair
Parent terms: is a regulation of double-strand break repair via homologous recombination; is a negative regulation of DNA recombination; is a negative regulation of double-strand break repair
Regulates: negatively regulates double-strand break repair via homologous recombination
